Organism: Rattus norvegicus
Source: Rat Genome Database Pathway Ontology annotations
Evidence codes: ISO sequence orthology

Genes annotated directly: ISO from SMPDB (4):
- Ace (angiotensin I converting enzyme)
- Agt (angiotensinogen)
- Agtr1a (angiotensin II receptor, type 1a)
- Ren (renin)

Pathway: cilazapril pharmacodynamics pathway
The pathway of cilazapril-target interaction and of the biochemical or physiological responses to drug. The drug is an ACE inhibitor used for the treatment of hypertension and also for other cardiovascular and kidney diseases. Genetic variations can cause differences in the response of the organism to the drug.
Identifier: PW:0001730
Parent terms: is a ACE inhibitor pharmacodynamics pathway; is a cilazapril drug pathway
